Organism: Homo sapiens
Source: Harmonizome dataset DisGeNET Gene-Disease Associations
Set type: disease
Association: gene-disease associations curated from genetic association studies
Measurement: genetic association by data aggregation from genome-wide association and other genetic association studies

Genes (17):
- CMYA5 (cardiomyopathy associated 5)
- COL4A3 (collagen type IV alpha 3 chain)
- CXCL8 (C-X-C motif chemokine ligand 8)
- CAPN3 (calpain 3)
- SQSTM1 (sequestosome 1)
- KHDRBS1 (KH RNA binding domain containing, signal transduction associated 1)
- NFKB1 (nuclear factor kappa B subunit 1)
- VCP (valosin containing protein)
- TTN (titin)
- DCTN4 (dynactin subunit 4)
- CCL2 (C-C motif chemokine ligand 2)
- MYH7 (myosin heavy chain 7)
- NUP62 (nucleoporin 62)
- MAP1LC3B (microtubule associated protein 1 light chain 3 beta)
- ITGAL (integrin subunit alpha L)
- COMT (catechol-O-methyltransferase)
- GTF2H1 (general transcription factor IIH subunit 1)

Gene list: Tibial Muscular Dystrophy, Tardive
Link: https://www.disgenet.org/browser/0/1/0/C1838244
